procollagen-lysine 5-dioxygenase activity
Xenopus laevis, Gene Ontology annotations

Catalysis of the reaction: L-lysyl-[collagen] + 2-oxoglutarate + O2 = (5R)-5-hydroxy-L-lysyl-[collagen] + succinate + CO2.

Identifier: GO:0008475
Parent terms: is a 2-oxoglutarate-dependent dioxygenase activity; is a catalytic activity, acting on a protein
Aspect: molecular function
Evidence codes: IEA electronic annotation

Genes annotated directly: enables, IEA (5):
plod1.L, plod1.S, plod2.L, plod2.S, plod3.L
